DLX4 (distal-less homeobox 4)
Homo sapiens, ChEA3 tissue library, endocrine glands

Content: genes co-expressed with the factor in samples of this tissue

Co-expressed genes (300):
GS1-124K5.9, RP3-407E4.3, TAS1R2, PKD2L1, CTC-479C5.6, Z95704.3, ZNF603P, AQP12B, RP5-837I24.5, AGGF1P10, RP11-321E2.2, RP11-1180F24.1, KRT33B, DNM1P34, H1-7, CICP17, RP11-344N10.4, SPMAP2, RP11-432B6.3, HSPD1P10, AGGF1P1, MTATP6P15, RP11-809H16.3, FAM24B, AC012354.8,
RP11-261C10.8, OR2Z1, AP000949.1, RP11-1360M22.2, RP11-1081L13.5, OR2AT4, MMP26, RP11-432M8.5, PRAMEF34P, OOSP2, RP11-551G24.3, KRTAP12-1, GARIN3P1, KRT18P18, RP11-207F8.1, FRG1EP, RP11-626K17.5, NOS2P1, SLC9B1P1, KRT18P62, RP11-1110J8.1, RP11-113D6.3, SUN5, FAM201B, VCY,
VCY1B, RP11-578F21.4, SLC9B1P2, RP11-588D3.1, LILRP2, KRT36, BDP1P, RP3-389A20.5, RP11-776K3.1, SLC6A6P1, NF1P12, OCM2, AIMP1P1, PRG2, PTP4A1P7, CDY6P, RP11-109E12.4, STSP1, RP11-639F1.2, CICP24, PTPN2P1, FOXD4L4, RP11-44N12.4, NANOS2, AC090960.1,
SNRPGP15, MBD3L2, RP11-434I12.5, SETP10, NPM1P8, RP11-676F20.2, OR51B6, CT45A5, LYPD2, ZNF705B, RPL23AP21, MTCO3P15, AC005477.1, CYCSP34, SLC26A6, RPS3AP44, MFF, RP4-682C21.2, RP11-107G24.3, RP11-529A4.9, RP11-358N4.5, RP11-449D8.3, RP11-333E13.2, RNASEH2CP1, GS1-388B5.3,
NANOGP5, NMUR2, RP13-638C3.6, AC006335.2, THAP12P6, RP11-332L8.1, ANXA2R, RP11-110J1.2, FAM187B, UNG, TPM3P1, RPS3AP54, HTATIP2, RFESDP1, MAGEB6, NPM1P29, RP11-616K22.1, NCAPGP1, VN1R110P, PCDHB3, AC010150.1, RP11-582E3.4, MTND5P11, RP11-157L3.9, DEFB122,
ATP5F1AP8, ASCL3, AOX3P, RP11-488L18.3, CALM1P1, KRT18P63, RP11-433C9.3, CSPG4P4Y, CTC-457E21.5, PARP4P1, SI, MTATP6P3, CSPG4P3Y, RPL7P61, ZNF658B, CFAP119, RP11-492I2.1, RP11-375N15.1, RP4-740C4.5, RPL18AP14, ART2P, RP3-405J10.5, GOLGA6L6, TTLL13, GUCA1B,
RP11-267D19.2, SVOPL, AC009945.4, FTLP13, MTCO1P52, UNC93B6, ADAM20P2, GSTA10P, RP1-85D24.2, KCNK4, ASS1P7, KRTAP5-5, SLC25A31, LIM2, RP11-101E19.8, AP000889.1, XXYAC-YM21GA2.1, CHRNA10, KNOP1P2, PPIAP9, EID3, FDPSP6, RP11-708L7.9, C10orf88, RPL21P5,
PPP1R26P4, RP4-535B20.2, RP11-75A9.1, CTD-2262B20.1, ANGPTL3, BBS4, SLC9B1P4, ELL2P2, ACSM3, RP11-558F24.2, RP11-15B17.2, BSN, KRT8P15, RP11-552E4.3, RNASE7, ADM5, TRIM43B, NIP7P3, RPS12P21, AK3, CETP, PSMB5, BNIP3P26, RPTN, IRGC,
BPIFA3, GPR20, PPP3R2, RPL7L1P11, CTD-2054N24.1, PHYH, RPL23AP97, CYCSP51, REG1CP, HARS2, AC012513.4, RP11-505K9.3, OSGEPL1, TRIM32, TRPV5, FAM217A, AC093162.5, HPGD, SLC17A1, ACSM1, CTA-85E5.6, NPY2R, BCAS2P1, HNRNPA1P74, AC019181.3,
AK2P2, HNRNPA1P66, IL1RAPL2, GPAA1P1, DAP3, LDHAP1, RPL7AP60, RP11-526D8.11, FAM131C, PSMA4, OR2A4, RP11-566K19.9, ABCF2P1, SERPIND1, RP11-160C18.2, KIAA0319, UCHL5, RPSAP70, AMZ2P1, PRSS57, CYP26A1, C8orf33, PCOLCE2, CTB-96E2.2, DDX55P1,
INTS13, RP11-228M15.1, CHRNB3, CBLN2, CABP1, VPS25, RPL5P4, CNOT7P2, BAAT, IMMT, CCDC178, MGARP, MYRFL, SLC6A10P, ATP5MGP4, DNAI2, LDAH, APOC2, RP5-850E9.3, EVX2, RP11-740N7.4, PYDC1, THAP12P8, OR52E7P, AC073610.5,
ZAN, HNRNPA1P35, PET117, RBM45, AC008850.3, PSPHP1, RP11-434D2.10, MRPL45, ZNF658, AC105342.1, TSPAN16, TCEA1P4, RP11-66N5.2, RPL36AP15, CST9, HSPA8P8, OPALIN, ABCG8, CLCA4, RP13-75G22.1, GLRA1, RP3-477O4.5, PSMD13, RP11-674I16.1, LCE5A
